Organism: Xenopus laevis
Source: Xenbase phenotype annotations

Genes whose perturbation gives this phenotype (2):
- dsp.L (desmoplakin L homeolog): morpholino injection PMID:30935896; CRISPR PMID:30935896
- dsp.S (desmoplakin S homeolog): morpholino injection PMID:30935896; CRISPR PMID:30935896

Phenotype: obsolete abnormally edematous heart
Identifier: XPO:0115354
